Organism: Homo sapiens
Source: Enrichr library COMPARTMENTS Curated 2025
Set type: proteins located in a subcellular compartment
Resource: https://compartments.jensenlab.org/Search

Genes (10):
WNT3, ADGRA2, LRP5, WNT2, FZD1, LRP6, CTNNB1, PROC, LRRK2, GSK3B

Gene list: WNT SIGNALOSOME
